microRNA set: cellular response to amyloid-beta (GO:1904646)
Species: Homo sapiens
Database: miEAA, GO Annotations mature

microRNAs (6):
- hsa-miR-146a-5p
- hsa-let-7f-5p
- hsa-miR-98-5p
- hsa-miR-106b-5p
- hsa-miR-200a-3p
- hsa-miR-140-5p
